# angina

Organism: Homo sapiens
Source: Harmonizome dataset GeneRIF Biological Term Annotations
Set type: biological term
Association: gene-biological term associations from literature-supported statements describing functions of genes
Measurement: association by literature curation

Genes (89):
- ACE (angiotensin I converting enzyme)
- ADAMTS1 (ADAM metallopeptidase with thrombospondin type 1 motif 1)
- ADAMTS13 (ADAM metallopeptidase with thrombospondin type 1 motif 13)
- ADAMTS14 (ADAM metallopeptidase with thrombospondin type 1 motif 14)
- ADAMTS2 (ADAM metallopeptidase with thrombospondin type 1 motif 2)
- ADAMTS3 (ADAM metallopeptidase with thrombospondin type 1 motif 3)
- ADAMTS4 (ADAM metallopeptidase with thrombospondin type 1 motif 4)
- ADIPOQ (adiponectin, C1Q and collagen domain containing)
- ADORA1 (adenosine A1 receptor)
- ADRA2A (adrenoceptor alpha 2A)
- ADRA2C (adrenoceptor alpha 2C)
- ADRB2 (adrenoceptor beta 2)
- AGT (angiotensinogen)
- ALDH2 (aldehyde dehydrogenase 2 family member)
- ANGPT2 (angiopoietin 2)
- APLN (apelin)
- APOA1 (apolipoprotein A1)
- APOC3 (apolipoprotein C3)
- BDNF (brain derived neurotrophic factor)
- C1QTNF3 (C1q and TNF related 3)
- CCL2 (C-C motif chemokine ligand 2)
- CCL3 (C-C motif chemokine ligand 3)
- CCL5 (C-C motif chemokine ligand 5)
- CD14 (CD14 molecule)
- CD247 (CD247 molecule)
- CD34 (CD34 molecule)
- CD40LG (CD40 ligand)
- CHIT1 (chitinase 1)
- CMA1 (chymase 1)
- CP (ceruloplasmin)
- CPB2 (carboxypeptidase B2)
- CRP (C-reactive protein)
- CX3CL1 (C-X3-C motif chemokine ligand 1)
- CX3CR1 (C-X3-C motif chemokine receptor 1)
- CXCL16 (C-X-C motif chemokine ligand 16)
- CYP2C19 (cytochrome P450 family 2 subfamily C member 19)
- DAPK1 (death associated protein kinase 1)
- EDN1 (endothelin 1)
- FCGR2A (Fc gamma receptor IIa)
- GRN (granulin precursor)
- HBA1 (hemoglobin subunit alpha 1)
- HIF1A (hypoxia inducible factor 1 subunit alpha)
- ICAM1 (intercellular adhesion molecule 1)
- ICOS (inducible T cell costimulator)
- IFNG (interferon gamma)
- IGF1 (insulin like growth factor 1)
- IL10 (interleukin 10)
- IL17A (interleukin 17A)
- IL18 (interleukin 18)
- IL33 (interleukin 33)
- IL6 (interleukin 6)
- ITGA2 (integrin subunit alpha 2)
- ITGB2 (integrin subunit beta 2)
- ITGB3 (integrin subunit beta 3)
- ITLN1 (intelectin 1)
- KCNJ8 (potassium inwardly rectifying channel subfamily J member 8)
- LCN2 (lipocalin 2)
- LEP (leptin)
- LPA (lipoprotein(a))
- LTA (lymphotoxin alpha)
- MIR1-1 (microRNA 1-1)
- MMP2 (matrix metallopeptidase 2)
- MMP8 (matrix metallopeptidase 8)
- MMP9 (matrix metallopeptidase 9)
- MPO (myeloperoxidase)
- NFKBIL1 (NFKB inhibitor like 1)
- NOS3 (nitric oxide synthase 3)
- NPPB (natriuretic peptide B)
- PAPPA (pappalysin 1)
- PARP1 (poly(ADP-ribose) polymerase 1)
- PECAM1 (platelet and endothelial cell adhesion molecule 1)
- PLA2G2A (phospholipase A2 group IIA)
- PLA2G7 (phospholipase A2 group VII)
- PLCD1 (phospholipase C delta 1)
- PNOC (prepronociceptin)
- PON1 (paraoxonase 1)
- PTX3 (pentraxin 3)
- SAA1 (serum amyloid A1)
- SERPINE1 (serpin family E member 1)
- SOD2 (superoxide dismutase 2)
- ST2 (suppression of tumorigenicity 2)
- STC1 (stanniocalcin 1)
- TLR4 (toll like receptor 4)
- TNF (tumor necrosis factor)
- TNFSF4 (TNF superfamily member 4)
- TNNI3 (troponin I3, cardiac type)
- TNNT2 (troponin T2, cardiac type)
- VCAM1 (vascular cell adhesion molecule 1)
- VEGFA (vascular endothelial growth factor A)
